Organism: Rattus norvegicus
Source: miEAA, GO Annotations indirect mature

microRNAs (3):
- rno-miR-203a-3p
- rno-miR-206-3p
- rno-miR-433-3p

microRNA set: vascular endothelial growth factor production (GO:0010573)
